Disease: Ohdo syndrome, SBBYS variant
Species: Saccharomyces cerevisiae S288C
Database: Alliance of Genome Resources disease annotations
Description: A Ohdo syndrome that is characterized by blepharophimosis, ptosis and intellectual disability and that has material basis in heterozygous mutation in the KAT6B gene on chromosome 10q22.
Identifier: DOID:0060290
Synonyms: blepharophimosis and mental retardation syndrome, Say-Barber-Biesecker-Young-Simpson type; blepharophimosis-intellectual deficit syndrome, Say-Barber-Biesecker-Young-Simpson type; blepharophimosis - intellectual disability syndrome; blepharophimosis-intellectual disability syndrome, SBBYS type; mental retardation-unusual facies-hypothyroidism; Ohdo Syndrome, Say-Barber-Biesecker Variant
Parent terms: is a congenital hypothyroidism; is a Ohdo syndrome; is a Facies; is a Joint Instability
Evidence codes: IEA electronic annotation

Associated genes (1):
- SAS3 (histone acetyltransferase): implicated via orthology, IEA based on KAT6B (Hsa)
